# e2

Organism: Pristionchus pacificus
Source: WormBase anatomy annotations

pharyngeal epithelial cell, type 2.

Genes expressed here (1):
- Ppa-nas-6: WBPaper00066305

Identifier: WBbt:0003716
Parent terms: is a pharyngeal epithelial cell; part of procorpus
